Phenotype: abolished protein localization to cell cortex of cell tip during vegetative growth
Species: Schizosaccharomyces pombe
Database: PomBase single-locus phenotype annotations
Description: A cell phenotype observed in the vegetative growth phase of the life cycle in which the localization of a protein to the cell cortex of one or both cell tips does not occur.
Identifier: FYPO:0006502
Synonyms: abolished protein localisation to cell cortex of cell tip during vegetative growth; protein localization to cell cortex of cell tip abolished during vegetative growth
Parent terms: is a abolished protein localization to cell cortex during vegetative growth
Child terms with annotated genes: abolished protein localization to cell cortex of cell tip during mitotic interphase (1); abolished protein localization to cell cortex of cell tip during cellular response to osmotic stress (2)

Genes whose perturbation gives this phenotype (12):
- sle1 (protein sle1): sle1delta298-636 (partial_amino_acid_deletion, Not assayed or wild type, microscopy) PMID:22869600; sle1(297-615)glu-rich (partial_amino_acid_deletion, Not assayed or wild type, microscopy) PMID:22869600
- rng10 (protein Rng10): rng10delta (deletion, microscopy) PMID:27385337
- efc25 (Ras guanine nucleotide exchange factor efc25): efc25delta (deletion, microscopy) PMID:29453312
- mal3 (microtubule-binding protein Mal3): mal3delta (deletion, microscopy) PMID:17895368
- tea1 (cell end marker Tea1): tea1delta (deletion, microscopy) PMID:17895368
- mod5 (Tea1-anchoring protein Mod5): mod5delta (deletion, microscopy) PMID:12789340
- tea2 (kinesin family plus-end directed microtubule motor Tea2): tea2delta (deletion, microscopy) PMID:17895368
- ras1 (GTPase Ras1): ras1delta (deletion, microscopy) PMID:29453312; ras1-S22N (amino_acid_mutation, Not assayed or wild type, microscopy) PMID:29453312
- peg1 (CLASP family microtubule-associated protein): peg1-1 (unknown, Not assayed or wild type, microscopy) PMID:17895368
- tip1 (CLIP170 family protein Tip1): tip1delta (deletion, microscopy) PMID:17895368
- rga3 (Rho-type GTPase-activating protein Rga3): rga3-delta451-969 (partial_amino_acid_deletion, Not assayed or wild type, microscopy) PMID:30279276; rga3-delta1-287,686-969 (partial_amino_acid_deletion, Not assayed or wild type, microscopy) PMID:30279276; rga3deltaC1 (partial_amino_acid_deletion, Not assayed or wild type, microscopy) PMID:30279276
- kin1 (MARK/PAR-1 kinase Kin1): kin1delta (deletion, microscopy) PMID:29249658; kin1-as1 (amino_acid_mutation, Not assayed or wild type, microscopy) PMID:29249658

Further genes annotated to more specific terms (3):
bch1, cfr1, fic1
